Organism: Mus musculus
Source: MSigDB 2026.2.Mm, GO biological process

Members (36):
- Actn4 (actinin alpha 4)
- Aldh1a2 (aldehyde dehydrogenase family 1, subfamily A2)
- Aldh1a3 (aldehyde dehydrogenase family 1, subfamily A3)
- Asxl1 (ASXL transcriptional regulator 1)
- Calr (calreticulin)
- Cnot1 (CCR4-NOT transcription complex, subunit 1)
- Crkl (Crk like proto-oncogene, adaptor protein)
- Ctbp2 (C-terminal binding protein 2)
- Cyp26a1 (cytochrome P450, family 26, subfamily a, polypeptide 1)
- Cyp26b1 (cytochrome P450, family 26, subfamily b, polypeptide 1)
- Dhrs3 (dehydrogenase/reductase 3)
- Esrrg (estrogen-related receptor gamma)
- Ezh2 (enhancer of zeste 2 polycomb repressive complex 2 subunit)
- Greb1l (growth regulation by estrogen in breast cancer-like)
- Klf2 (Kruppel-like transcription factor 2 (lung))
- Kmt2e (lysine (K)-specific methyltransferase 2E)
- Ncoa3 (nuclear receptor coactivator 3)
- Nr1h2 (nuclear receptor subfamily 1, group H, member 2)
- Nr2c1 (nuclear receptor subfamily 2, group C, member 1)
- Pml (promyelocytic leukemia)
- Pparg (peroxisome proliferator activated receptor gamma)
- Ptf1a (pancreas specific transcription factor, 1a)
- Rara (retinoic acid receptor, alpha)
- Rarb (retinoic acid receptor, beta)
- Rarg (retinoic acid receptor, gamma)
- Rxra (retinoid X receptor alpha)
- Rxrb (retinoid X receptor beta)
- Rxrg (retinoid X receptor gamma)
- Snw1 (SNW domain containing 1)
- Tbx1 (T-box 1)
- Tgif1 (TGFB-induced factor homeobox 1)
- Thra (thyroid hormone receptor alpha)
- Thrb (thyroid hormone receptor beta)
- Ubr5 (ubiquitin protein ligase E3 component n-recognin 5)
- Vdr (vitamin D (1,25-dihydroxyvitamin D3) receptor)
- Zfp536 (zinc finger protein 536)

Gene set: GOBP_RETINOIC_ACID_RECEPTOR_SIGNALING_PATHWAY
retinoic acid receptor signaling pathway
Exact source: GO:0048384
